Transcription factor: LHX2 (LIM homeobox 2)
Species: Homo sapiens
Database: ChEA3 tissue library, lymphatic
Content: genes co-expressed with the factor in samples of this tissue

Co-expressed genes (300):
XPO6P1, PRR36, MTND6P22, RGS7, LL22NC03-22A12.9, MFAP1P1, AC097721.1, RHOXF2, MTND6P4, RP13-395E19.4, CCDC191, MAJIN, RPL12P16, PDCL3P4, NBPF25P, TUBB2B, OR52B3P, PLEKHG4B, SOX11, FABP7P1, FTH1P2, RP11-379K17.5, DUSP22, RP11-756G12.1, LTO1,
SEC62, NPM1P25, RP11-471G13.5, IGLV3-9, RP3-364H10.1, RP11-566H16.1, FABP5P14, AC009480.4, AC004074.4, IGKV2-36, OR8J2, TAF15, COL6A4P2, CTAGE12P, CCDC34P1, GAPT, RP11-10A2.1, RPSAP22, GM2A, AC009950.1, RP11-461G12.2, AC068134.10, PTMAP1, ADM2, HRK,
AC006466.5, SNX29P1, RP11-448K10.1, TOP1MT, NBPF13P, SCAMP5, CRYM, OR7E46P, WNT3, RP11-166B2.1, TRIM60P18, RP11-259G18.2, ZNF705B, FAM81A, RP11-876N24.1, MTND2P15, VN1R37P, CXXC4, FAM90A6P, DYNLL2, EDDM3A, NPM1P28, PHF14, RP11-46B11.2, GDF11,
HNRNPH1P1, EPHA10, THAP12P8, UPF3A, ANXA6, DNMT3A, OR10A2, FADS3, ANP32A, METTL8, MAGED4B, MTATP6P1, PHEX, MFHAS1, TRAF4, CD79B, SNX29P2, MYO1E, BCL9P1, FCRL2, VN1R64P, MTND1P2, TAS2R2, CCDC112, SMIM14,
HMGN1P37, SMARCB1, GH2, SOCS5P1, IL24, ZNF397, NSUN2, EIF5B, ASH2LP1, RP13-395E19.2, CNR1, NANOGNBP3, TRIM74, HSFY4P, NPIPB3, MSGN1, RP11-648M2.1, AC007563.4, RP1-228P16.1, MTND1P20, RP11-134F2.8, SART1, UIMC1, BTK, RP11-803B1.2,
NEB, OR4C2P, RPL39P5, LRRIQ4, RP11-454P7.1, MTATP6P17, OR6C66P, OR56B1, RALGPS2, KLHL14, HNRNPDL, ABCA6, SEC63P2, TIMELESS, IGKV1D-22, NDUFA5P5, CLUHP1, RUFY1, PTPRJ, CFAP53, RBMY2QP, ZNF395, ATP6V1G1P2, HNRNPA1L3, RP11-141C7.3,
RP11-696L21.2, RBMY2OP, ZNF804A, ST14, RP3-477M7.5, RP11-341G2.3, RP11-498M14.1, RP3-347M6.1, RPL7P1, FAM177B, NAGK, RP11-1058G23.1, DCLK2, MTCYBP12, MARCKSL1, CHD7, AC011998.2, CLECL1, RPL23AP12, RP11-305B6.1, NOC2L, ARF4P4, PABPN1, FNDC8, KRT8P26,
PRKCB, SAP30BP, AC009500.2, PPP1R17, GPC2, DHTKD1, RP11-325P15.1, HNRNPA1P28, SNRNP35, RP11-443B9.1, LL22NC03-80A10.11, RSPH1, NXPH4, HNRNPA1P25, OR10D4P, OR7E96P, SYK, HAUS1P1, ITM2C, GPHA2, GSDMB, KCNK9, GOLGA6L10, BSPH1, UPF3B,
KIAA1210, GEMIN8P3, CBX1, SPIB, RPL23AP62, OR13A1, RPEP1, LOC100421166, AC007568.1, POU2F2, HNRNPA1P16, SEPTIN9, RP11-561C5.7, SALL4P6, KLHDC8A, GNL2, ZNF603P, GLYR1, ZSCAN30, RP11-401E5.2, EIF2AK1, RP11-1029F8.1, PNPT1P2, ZNF251, HNRNPUL2,
H2AB2, SETP17, ADAMTS7P4, RP11-33E15.1, MAGEF1, RP11-552J9.9, NHP2P1, AC068831.17, TMBIM7P, DDX42, PPFIBP2, HNRNPH3, DRAP1, SCX, HNRNPD, TUNAR, TLR10, RBMY2NP, MTCO1P23, ZNF511, IFT57, B3GALNT2P1, TNR, C1orf35, TBC1D3I,
GOLGA2P7, P2RY14, RP4-552O12.1, MEX3B, MT-ND1, RP11-324F21.1, GEMIN2P2, FIZ1, LRRC66, PLEKHA2, BTF3P11, ZNF821, SP140, ADTRP, UBQLN4, ZNF135, PDCD7, RP11-200A13.1, WARS1P1, YBX2, AC090945.1, MTMR4, ATP6V1G2, PDAP1, OSBPL10,
CCND1, ALOX5, DTX1, RP11-113C12.8, KRT8P45, SET, TPD52, LYN, FAM133B, NEIL2, MS4A14, RIT2, FTSJ3, CPXM1, RP11-1134I14.2, AC007551.2, ZACN, RP11-51F16.8, PRPF3, PLA2G10, SMN2, CXCR5, HSPE1P1, ARAFP1, PPM1G
